# SATB1 (SATB homeobox 1)

Organism: Homo sapiens
Source: ChEA3 tissue library, cervix
Content: genes co-expressed with the factor in samples of this tissue

Co-expressed genes (300):
VCAN, PLXNC1, GPR137B, ARLN, SH3BGRL, ARHGEF6, CPQ, TRIM22, PTGER2, ID2, AP1S2, PLXDC2, ARL6IP5, GLIPR2, FCGRT, TMSB4X, GBP2, CTSB, CYP27A1, SYT11, EMILIN2, TCF4, TMEM119, RGL1, CMTM6,
CNTN3, SMIM14, MAF, SCP2, STX12, CSGALNACT2, CEP85L, WASHC3, CCDC149, PDPN, ARHGAP24, IFNAR1, GPNMB, GNG2, BEX4, LRRN4CL, ZEB2, HNMT, MLPH, UBL3, DENND2A, RHOJ, SLC7A14, AZI2, TMOD2,
BNIP3L, RSU1, FAT3, DECR1, YPEL5, MAGEH1, SEC62, SCPEP1, DOK6, ANXA5, MPHOSPH8, ARID5B, LGALS8, IL17RD, ABCA6, GSPT2, KMT2E, MMP3, RORB, GAS7, TXLNB, DNAJB9, MAN1C1, MOB1B, MYZAP,
PTGIS, SLC1A2, CMTM3, EDA2R, UFM1, ACSS3, RIN2, PLTP, RASSF3, C14orf132, KIAA1755, SLC40A1, OLFML3, DRAM1, SERPING1, ATP6V0E1, ARHGAP31, MAN1A1, RP11-722G7.1, KDM7A, MSC, NFE2L2, STX7, SNX9, NUCB2,
MARCKS, TCEAL8, KRCC1, S1PR3, CAMK2D, COL6A3, SELENOP, ATP6V1B2, PIK3R1, ANPEP, PXK, ARL8B, SERINC1, MAFB, STON1, MGP, HSD17B11, MICU3, RNF130, SNX30, N4BP2L1, ZC3H13, ARMCX1, VPS41, KIDINS220,
TLR4, DHRS7, CEMIP, TCEAL7, ST6GALNAC3, SPATA18, DPP4, ZC2HC1A, TMEM35A, RNF144A, LPAR6, TMEM150C, MDFIC, SIRPA, SLC7A8, ALDH1A2, NFASC, TMEM204, CTSK, RUFY3, PLEKHH2, LEPROT, HECA, IL10RB, LARP7,
PCDHGA10, HEPH, COL14A1, LAYN, LUM, BRINP1, GREM1, DCN, BORCS7, JAM2, MMP2, COL24A1, TMBIM4, CDO1, SPON2, ZNF350, PCDHGA12, KCND2, TMEM132D, YPEL1, NPC2, ASAH1, ARMCX3, FAP, DOK5,
ARMC9, CYRIA, ITM2B, RCBTB2, SYF2, SERPINF1, RSPO1, MYLIP, GPX7, TSHZ3, AKAP19, ZNF516, AMOT, SC5D, NLGN1, PAMR1, EMILIN1, NIPAL2, CTSO, RXFP1, TMEM252, LRCH2, PCDHGB7, STMN2, CCDC178,
VAT1L, NDN, TAX1BP1, TMEM200A, SPHKAP, QPCT, PKIG, SGIP1, PTGDR, PTN, EPS8, PEPD, HOXD12, DPH3, TCEAL9, DYNC1I2, PCDHA6, CELF2, LACC1, CYBRD1, GNG8, FYRD1, CTHRC1, XG, NRP2,
SMIM3, CPED1, RP11-703I16.3, CLDN11, RBP1, GHR, TEK, VMA22, WNT2, PDZRN3, ZNF277, FAM162B, METTL24, LRFN5, CPXM1, SNAP91, TENM4, RCAN2, LOC100421166, MTIF3, SFRP1, CYLD, SLC17A5, PLPP4, HYDIN2,
SLC2A10, THBS2, BHMT2, PCDHGB4, LAMP2, RP11-798K23.5, MITF, CNRIP1, BST1, CCL11, ZNF662, CDH13, PCDHGA3, NEFM, HOXD13, GK, MTCL3, COL1A2, MFAP5, MFAP4, LGALS3, PRRX1, NAP1L3, LRRC17, RP13-565O16.2,
PCDHB5, AFF2, ISLR, EOGT, FNIP2, FABP3, ZFYVE16, MFGE8, SDCBP, CORO2B, TMEM215, DNAJC15, C1QTNF5, RNF11, LIMS1, SLU7, WDR48, GNA14, JAK2, AEBP1, ADAM33, OLFML2B, ZNF502, TLE4, ANGPTL2
